Organism: Homo sapiens
Source: Harmonizome dataset COSMIC Cell Line Gene CNV Profiles
Set type: cell line
Association: gene-cell line associations by copy number variation of gene across cell lines
Measurement: copy number variation by microarray

High copy number (61):
- C11orf24 (chromosome 11 open reading frame 24)
- KMT5B (lysine methyltransferase 5B)
- LRP5 (LDL receptor related protein 5)
- GAL (galanin and GMAP prepropeptide)
- TESMIN (testis expressed metallothionein like protein)
- KCNK9 (potassium two pore domain channel subfamily K member 9)
- CPT1A (carnitine palmitoyltransferase 1A)
- TRAPPC9 (trafficking protein particle complex subunit 9)
- IGHMBP2 (immunoglobulin mu DNA binding protein 2)
- MRPL21 (mitochondrial ribosomal protein L21)
- COL22A1 (collagen type XXII alpha 1 chain)
- MRGPRD (MAS related GPR family member D)
- FAM135B (family with sequence similarity 135 member B)
- MRGPRF (MAS related GPR family member F)
- MIR30D (microRNA 30d)
- MIR30B (microRNA 30b)
- ZFAT-AS1 (ZFAT antisense RNA 1)
- LOC286094
- ST3GAL1 (ST3 beta-galactoside alpha-2,3-sialyltransferase 1)
- MIR3664 (microRNA 3664)
- SHANK2-AS3 (SHANK2 antisense RNA 3)
- ZFAT (zinc finger and AT-hook domain containing)
- HHLA1 (HHLA1 neighbor of OC90)
- TPCN2 (two pore segment channel 2)
- OC90 (otoconin 90)
- EFR3A (EFR3 homolog A)
- ADCY8 (adenylate cyclase 8)
- MIR548K (microRNA 548k)
- FADD (Fas associated via death domain)
- MYEOV (myeloma overexpressed)
- PPFIA1 (PPFI scaffold protein A1)
- ANO1 (anoctamin 1)
- CTTN (cortactin)
- FGF3 (fibroblast growth factor 3)
- FGF4 (fibroblast growth factor 4)
- CCDC26 (CCDC26 long non-coding RNA)
- CCND1 (cyclin D1)
- FGF19 (fibroblast growth factor 19)
- LTO1 (LTO1 maturation factor of ABCE1)
- PCAT1 (prostate cancer associated transcript 1)
- MIR1206 (microRNA 1206)
- MIR1207 (microRNA 1207)
- MIR1208 (microRNA 1208)
- MIR1205 (microRNA 1205)
- PPP6R3 (protein phosphatase 6 regulatory subunit 3)
- LINC02912 (long independently transcribed non-coding RNA 2912)
- CCAT1 (colon cancer associated transcript 1)
- NDRG1 (N-myc downstream regulated 1)
- POU5F1B (POU class 5 homeobox 1B)
- CCN4 (cellular communication network factor 4)
- SLA (Src like adaptor)
- HPYR1 (Helicobacter pylori responsive 1)
- DNAAF11 (dynein axonemal assembly factor 11)
- PHF20L1 (PHD finger protein 20 like 1)
- SHANK2-AS1 (SHANK2 antisense RNA 1)
- TMEM71 (transmembrane protein 71)
- KCNQ3 (potassium voltage-gated channel subfamily Q member 3)
- TG (thyroglobulin)
- SHANK2 (SH3 and multiple ankyrin repeat domains 2)
- MIR1204 (microRNA 1204)
- PVT1 (Pvt1 oncogene)

Low copy number (6):
- ANKRD20A12P (ankyrin repeat domain 20 family member A12, pseudogene)
- OR2T11 (olfactory receptor family 2 subfamily T member 11)
- OR2T10 (olfactory receptor family 2 subfamily T member 10)
- CNTNAP3B (contactin associated protein family member 3B)
- PSG4 (pregnancy specific beta-1-glycoprotein 4)
- LOC284344 (uncharacterized LOC284344)

Set: NCI-H23
